MAP4K4
Homo sapiens, miEAA, NPInter mature

microRNAs (72):
hsa-miR-101-3p, hsa-miR-103a-2-5p, hsa-miR-1206, hsa-miR-1208, hsa-miR-1278, hsa-miR-130a-3p, hsa-miR-134-5p, hsa-miR-141-3p, hsa-miR-143-3p, hsa-miR-145-3p, hsa-miR-148a-3p, hsa-miR-148b-3p, hsa-miR-149-3p, hsa-miR-152-3p, hsa-miR-153-3p, hsa-miR-185-3p, hsa-miR-200a-3p, hsa-miR-205-5p, hsa-miR-2053, hsa-miR-217-5p, hsa-miR-218-2-3p, hsa-miR-23a-3p, hsa-miR-23b-3p, hsa-miR-23c, hsa-miR-26a-1-3p,
hsa-miR-26a-2-3p, hsa-miR-29b-2-5p, hsa-miR-30a-3p, hsa-miR-30b-3p, hsa-miR-30c-1-3p, hsa-miR-30d-3p, hsa-miR-30e-3p, hsa-miR-3118, hsa-miR-3163, hsa-miR-323a-3p, hsa-miR-379-3p, hsa-miR-380-3p, hsa-miR-411-3p, hsa-miR-4288, hsa-miR-4306, hsa-miR-432-3p, hsa-miR-4458, hsa-miR-4500, hsa-miR-454-3p, hsa-miR-4644, hsa-miR-4770, hsa-miR-515-3p, hsa-miR-518a-3p, hsa-miR-518b, hsa-miR-518c-3p,
hsa-miR-518d-3p, hsa-miR-518e-3p, hsa-miR-518f-3p, hsa-miR-5195-3p, hsa-miR-519e-3p, hsa-miR-548b-3p, hsa-miR-548n, hsa-miR-569, hsa-miR-572, hsa-miR-576-3p, hsa-miR-586, hsa-miR-592, hsa-miR-6088, hsa-miR-632, hsa-miR-642a-5p, hsa-miR-675-3p, hsa-miR-7-1-3p, hsa-miR-892a, hsa-miR-924, hsa-miR-933, hsa-miR-943, hsa-miR-98-5p
